ZNF189 (zinc finger protein 189)
Homo sapiens, ChEA3 tissue library, colon

Content: genes co-expressed with the factor in samples of this tissue

Co-expressed genes (300):
MAP4K3, DNAJC13, UBE3A, BLTP3B, LTN1, ARHGAP5, ERBIN, RAB3GAP2, ECPAS, SUCO, SLK, TBL1XR1, USP24, NCKAP1, REV1, USP25, LRP6, VPS54, ATE1, TRIP12, ARHGAP42, STRN, GOLGA4, IBTK, IPO8,
KIAA0232, N4BP2, KDM5A, MED13, PHF3, WAC, BRWD3, ZMYM2, OSBPL9, CASK, TOP2B, USP47, GALNT1, DICER1, FAM20B, NBAS, ARFGEF1, RALGAPB, TASOR, RANBP2, RASA1, MAN2A1, ZC3H11A, MAP3K2, ZNF24,
MARCHF7, SNX13, ZFP62, FNBP1L, RBAK, ZNF33A, DMXL1, PIK3C2A, UBA6, TOPORS, USP12, AGFG1, IPMK, SCAF8, ATP11B, ARFGEF2, KCTD3, AGGF1, ZNF644, BIVM-ERCC5, MLH3, SEC23A, PPP1R9A, SOCS6, ZNF33B,
COP1, PANK3, SLC38A1, MIB1, FRS2, ROCK2, TRAPPC11, FAM149B1, BLTP1, ZBED6, EPB41L5, EXOC8, AFTPH, CEP350, KTN1, SLC30A1, ASH1L, RPS6KA3, FKTN, ARHGEF12, ABCB10, UBTD2, FEM1B, ZZZ3, TPR,
LPGAT1, FNDC3A, CRYBG3, PCM1, CCNG1, ZFYVE16, USP34, RB1CC1, ATAD1, MTND4P15, TRIP11, VWA8, CHD1, SPTBN1, AFDN, BOD1L1, ARHGAP21, SOS2, NF1, RSBN1, MGA, CNOT1, DYRK1A, ETAA1, UBR1,
WASHC4, NSD3, EXOC5, SETX, MKLN1, VEZT, SENP6, SMAD4, SMC5, KAT14, FBXO11, WDFY3, PARD3, ZNF443, PWWP2A, BDP1, PDZD8, RAB22A, BCLAF1, RSF1, CAND1, NADK2, HEATR5B, NIPBL, TTC3,
OSBPL11, BRAF, UTP14C, CHIC1, RC3H2, VPS8, PPM1A, ZSCAN29, SPG11, TPP2, LMBRD2, UBN2, LARP1B, EXOC4, BIRC6, NEMF, PAFAH1B1, PTBP3, RAB3GAP1, YOD1, SLC30A9, CHML, ALMS1, SETD2, GXYLT1,
RIF1, AKAP11, PIK3CA, CDC40, HECTD1, CSDE1, ZBTB41, EPC2, OPA1, ZNF236, GABPA, ZNF252P, CHD9, LATS1, SCYL2, VPS13C, ARID2, DUSP16, RYK, SLC25A46, COPB1, BRD10, TGS1, CEP290, USP16,
CCDC186, SCAF11, MSH3, FEZ2, PDS5A, DNAJC21, ZBTB38, GDI2, MORC3, PPP6R3, PBRM1, RAD50, METTL21AP1, CLCN5, SMC6, CDC73, ZNF587B, SOCS5, INPP4B, MAP2K4, DENND11, MIOS, CCSER2, RAPGEF2, LBR,
CLCC1, NRIP1, THOC2, MED23, AC011290.5, DDI2, TWF1, ANO6, RGPD6, KDM3B, USP32, BMP2K, UBR2, MAP3K7, PTPRK, AFF4, KRIT1, DOCK1, RALGAPA1, ASCC3, SP1, ZNF12, GTF3C3, JMJD1C, KIF5B,
SNX30, TCF20, HOOK1, CANX, SMAD5, ZNF106, PSME4, PRP4K, UFL1, BPNT2, WDR11, UGGT1, CPD, TMF1, FBXO28, SRBD1, MTUS1, SECISBP2L, RP11-225N10.3, LNX2, ASB7, ZNF292, AC002543.2, TMEM245, AL109923.1,
UHMK1, CEP57, SHLD2, MPP7, RC3H1, SLC35F5, MAPK6, RP11-201O14.1, SEC24A, ADAM10, WAPL, MYO6, VPS41, FCHO2, ZFP91, SP3, AASDH, ERCC6L2, FGD6, YTHDC2, KDM3A, RP11-506H20.2, NUCKS1, ZBTB14, ZYG11B
